Organism: Drosophila melanogaster
Source: Alliance of Genome Resources curated wild-type expression

Genes expressed here (1):
- Kr (Kruppel): (embryonic stage 14, immunohistochemistry) PMID:10610031; (embryonic stage 15, immunohistochemistry) PMID:10610031

Structure: muscle cell of metathoracic lateral transverse muscle 4
Any muscle cell (FBbt:00005074) that is part of some metathoracic lateral transverse muscle 4 (FBbt:00058410).
Identifier: FBbt:00000579
Synonyms: T3 LT4 cell; T3 pet4 cell
Parent terms: is a metathoracic lateral transverse muscle cell; is a muscle cell of lateral transverse muscle 4; part of metathoracic lateral transverse muscle 4
